Davis-Wells syndrome
Rattus norvegicus, Alliance of Genome Resources disease annotations

A syndrome characterized by mild cognitive impairment, dysmorphism featuring oculoauricular abnormalities, and developmental defects involving genitourinary and digestive tracts that has material basis in homozygous or compound heterozygous mutation in the CACHD1 gene on chromosome 1p31.

Identifier: DOID:0070692
Parent terms: is a autosomal recessive disease; is a syndrome
Evidence codes: IEA electronic annotation

Associated genes (1):
- Cachd1 (cache domain containing 1): implicated via orthology, IEA based on CACHD1 (Hsa)
